TUBGCP2 (Homo sapiens): relations recorded in curated interaction databases

TUBGCP2 interacts with ACTB (BioGRID) [PMID 23443559]; AKAP9 (IntAct) [PMID 19242490]; ALK (BioGRID) [PMID 16105984]; ANAPC2 (BioGRID) [PMID 34079125]; APEX1 (BioGRID) [PMID 28986522]; APLNR (BioGRID) [PMID 33961781]; ASPM (IntAct) [PMID 28436967]; ATAD3A (BioGRID) [PMID 23443559]; ATG16L1 (BioGRID) [PMID 37689310]; AVPR2 (BioGRID) [PMID 33961781]; BAG2 (BioGRID) [PMID 23443559]; BCL2L14 (IntAct/BioGRID) [PMID 30833792]; BTRC (IntAct/BioGRID) [PMID 19615732]; C5AR1 (BioGRID) [PMID 33961781]; C5AR2 (IntAct/BioGRID) [PMID 28514442, 33961781]; C9orf78 (BioGRID) [PMID 35241646]; CAPNS1 (BioGRID) [PMID 23443559]; CCNF (BioGRID) [PMID 36114006]; CCP110 (IntAct) [PMID 35709258]; CD2BP2 (BioGRID) [PMID 28561026]; CDC5L (IntAct/BioGRID) [PMID 20467437]; CDK5RAP2 (IntAct/BioGRID) [PMID 21135143, 34079125, 35709258]; CEP152 (IntAct/BioGRID) [PMID 26638075]; CFTR (IntAct) [PMID 36012204]; CGAS (BioGRID) [PMID 30471916].
TUBGCP2 interacts with CHRM4 (IntAct/BioGRID) [PMID 28514442, 33961781]; CLEC16A (BioGRID) [PMID 36538041]; CMKLR1 (BioGRID) [PMID 33961781]; CMTM8 (BioGRID) [PMID 33961781]; CNTRL (IntAct/BioGRID) [PMID 26638075]; COPS5 (BioGRID) [PMID 31950832]; CTDP1 (IntAct/BioGRID) [PMID 31240132]; CUL3 (BioGRID) [PMID 35563538]; DDB1 (BioGRID) [PMID 23443559]; DPP4 (IntAct) [PMID 18275857]; DPPA4 (BioGRID) [PMID 26687479]; EEF1A1 (BioGRID) [PMID 23443559]; EFNB1 (BioGRID) [PMID 33961781]; EGFR (BioGRID) [PMID 24797263]; EGLN3 (BioGRID) [PMID 26972000]; EIF1B (HPRD) [PMID 11694571]; EMD (BioGRID) [PMID 23443559]; ESR2 (BioGRID) [PMID 29509190]; FBXL9P (BioGRID) [PMID 33961781]; FBXW11 (BioGRID) [PMID 33961781]; FFAR1 (BioGRID) [PMID 33961781]; FPR1 (BioGRID) [PMID 33961781]; GPR17 (BioGRID) [PMID 33961781]; GPR182 (BioGRID) [PMID 33961781]; GPR45 (BioGRID) [PMID 33961781].
TUBGCP2 interacts with GPR55 (BioGRID) [PMID 33961781]; GPR84 (BioGRID) [PMID 33961781]; HAX1 (BioGRID) [PMID 23443559]; HECW2 (BioGRID) [PMID 24163370]; HLA-B (BioGRID) [PMID 26186194]; HSP90AB1 (BioGRID) [PMID 23443559]; HSPA1A (BioGRID) [PMID 23443559]; HSPA1B (BioGRID) [PMID 23443559]; HSPA5 (BioGRID) [PMID 23443559]; HSPA7 (BioGRID) [PMID 23443559]; HSPA8 (BioGRID) [PMID 23443559]; HSPA9 (BioGRID) [PMID 23443559]; IGF2BP1 (BioGRID) [PMID 23443559]; JUN (IntAct) [PMID 25609649]; KIF14 (BioGRID) [PMID 25348260]; KIF20A (BioGRID) [PMID 31586073]; KRT40 (BioGRID) [PMID 33961781]; LGALS3BP (IntAct/BioGRID) [PMID 26496610, 28514442, 29162697, 33961781]; LMBR1L (BioGRID) [PMID 31073040]; LRRC25 (BioGRID) [PMID 33961781]; LRRK2 (IntAct) [PMID 31046837]; LRWD1 (IntAct/BioGRID) [PMID 26496610]; MAPK1 (IntAct/BioGRID) [PMID 31980649]; MAS1 (IntAct/BioGRID) [PMID 28514442, 33961781]; METTL18 (BioGRID) [PMID 23349634].
TUBGCP2 interacts with METTL21C (BioGRID) [PMID 23349634]; MFSD4A (BioGRID) [PMID 33961781]; MICOS10 (BioGRID) [PMID 22114354]; MYC (IntAct/BioGRID) [PMID 17314511]; MZT1 (IntAct/BioGRID) [PMID 20360068, 23443559, 26496610, 28514442, 33961781]; MZT2A (IntAct/BioGRID) [PMID 23443559, 26496610]; MZT2B (IntAct/BioGRID) [PMID 20360068, 23443559, 26186194, 26344197, 26496610, 28514442 and 1 more]; NEDD1 (IntAct/BioGRID) [PMID 26496610, 33961781]; NIN (BioGRID) [PMID 28718761]; NINL (IntAct/BioGRID) [PMID 26638075, 28718761]; NME7 (IntAct/BioGRID) [PMID 23443559, 26496610]; NPAS1 (BioGRID) [PMID 33961781]; NPY2R (IntAct/BioGRID) [PMID 28514442, 33961781]; NTRK1 (BioGRID) [PMID 25921289]; OPRM1 (IntAct/BioGRID) [PMID 28514442, 33961781]; P2RY10 (BioGRID) [PMID 33961781]; P2RY6 (IntAct/BioGRID) [PMID 30833792]; P2RY8 (BioGRID) [PMID 33961781]; PACC1 (IntAct/BioGRID) [PMID 28514442, 33961781]; PCGF1 (BioGRID) [PMID 26687479]; PCNT (BioGRID/HPRD) [PMID 12221128]; PHKA1 (BioGRID) [PMID 23443559]; PHKA2 (BioGRID) [PMID 23443559]; PLEKHA2 (BioGRID) [PMID 19786618]; PLEKHA4 (BioGRID) [PMID 31091453].
TUBGCP2 interacts with PPP4C (BioGRID) [PMID 23966160]; PRICKLE3 (BioGRID) [PMID 33961781]; PRNP (BioGRID) [PMID 36543142]; PRPF4 (BioGRID) [PMID 23443559]; PTGER3 (IntAct/BioGRID) [PMID 26186194, 28514442, 33961781]; PTGIR (IntAct/BioGRID) [PMID 28514442]; RAD51 (IntAct/BioGRID) [PMID 26496610]; RARS1 (BioGRID) [PMID 23443559]; RBCK1 (HPRD) [PMID 11694571]; RHOF (BioGRID) [PMID 31871319]; RIPK4 (IntAct/BioGRID) [PMID 26972000]; RND2 (BioGRID) [PMID 31871319]; RPL11 (BioGRID) [PMID 23443559]; RPLP2 (BioGRID) [PMID 23443559]; RPS19 (BioGRID) [PMID 23443559]; RPS20 (BioGRID) [PMID 23443559]; RPS3 (BioGRID) [PMID 23443559]; RUFY1 (BioGRID) [PMID 36282215]; RUSF1 (BioGRID) [PMID 33961781]; SAV1 (IntAct/BioGRID) [PMID 24255178]; SCAF11 (IntAct/BioGRID) [PMID 26496610]; SCO2 (BioGRID) [PMID 23443559]; SERTAD3 (IntAct) [PMID 32296183]; SH3KBP1 (BioGRID) [PMID 19531213]; SLC15A3 (IntAct/BioGRID) [PMID 30833792].
TUBGCP2 interacts with SLC16A11 (IntAct) [PMID 28666119]; SLC18A2 (BioGRID) [PMID 33961781]; SLC37A3 (IntAct/BioGRID) [PMID 28514442, 33961781]; SNW1 (IntAct/BioGRID) [PMID 20467437]; SNX27 (BioGRID) [PMID 34315543]; SOCS6 (BioGRID) [PMID 28883622]; SPINT2 (IntAct/BioGRID) [PMID 26186194, 28514442, 33961781]; SRSF10 (IntAct/BioGRID) [PMID 26496610]; SSR2 (BioGRID) [PMID 33961781]; STIP1 (BioGRID) [PMID 33239621]; SULT1C4 (BioGRID) [PMID 33961781]; TIPARP (BioGRID) [PMID 35439318]; TMEM126A (BioGRID) [PMID 33961781]; TP53 (BioGRID) [PMID 29653964]; TREM1 (BioGRID) [PMID 33961781]; TRIM66 (BioGRID) [PMID 31753913]; TRIM67 (BioGRID) [PMID 36215168]; TUBA1A (BioGRID) [PMID 23443559]; TUBA1B (BioGRID) [PMID 23443559]; TUBA4A (BioGRID) [PMID 23443559]; TUBB (BioGRID) [PMID 23443559]; TUBB2A (BioGRID) [PMID 23443559]; TUBB4A (BioGRID) [PMID 23443559]; TUBB4B (BioGRID) [PMID 23443559]; TUBG1 (IntAct/BioGRID/HPRD) [PMID 11694571, 20360068, 23443559, 26496610, 27015882, 29568061 and 1 more].
TUBGCP2 interacts with TUBG2 (IntAct/BioGRID) [PMID 27015882, 28514442, 33961781]; TUBGCP3 (IntAct/BioGRID) [PMID 20360068, 23443559, 23886939, 26344197, 26496610]; TUBGCP4 (IntAct/BioGRID) [PMID 23443559, 26496610]; TUBGCP5 (IntAct/BioGRID/HPRD) [PMID 11694571, 23443559, 26496610, 28514442, 33961781]; TUBGCP6 (IntAct/BioGRID/HPRD) [PMID 11694571, 23443559, 26344197, 26496610]; TXNDC12 (IntAct/BioGRID) [PMID 28514442, 33961781]; UBA1 (BioGRID) [PMID 35271311]; UBB (BioGRID) [PMID 23443559]; UBC (BioGRID) [PMID 23314748]; UNC93B1 (IntAct/BioGRID) [PMID 30833792]; UQCC2 (BioGRID) [PMID 23443559]; VCP (BioGRID) [PMID 23383273]; VIPR2 (IntAct/BioGRID) [PMID 28514442, 33961781]; VIRMA (BioGRID) [PMID 29507755]; VPS33A (BioGRID) [PMID 29778605]; WWP2 (IntAct/BioGRID) [PMID 26496610]; XPO1 (IntAct/BioGRID) [PMID 26496610]; ZNF746 (BioGRID) [PMID 25315684]; ZRANB1 (BioGRID) [PMID 35944360].
TUBGCP2 is in a complex with PCNT (CORUM) [PMID 15146056]; TUBG1 (CORUM) [PMID 11694571]; TUBGCP3 (CORUM) [PMID 11694571, 15146056]; TUBGCP4 (CORUM) [PMID 11694571]; TUBGCP5 (CORUM) [PMID 11694571]; TUBGCP6 (CORUM) [PMID 11694571].